Organism: Caenorhabditis elegans
Source: Alliance of Genome Resources disease annotations
Evidence codes: IEA electronic annotation

Associated genes (1):
- cwn-2 (Protein Wnt-2): implicated via orthology, IEA based on WNT5A (Hsa)

Disease: autosomal dominant Robinow syndrome 1
A Robinow syndrome characterized by autosomal dominant inheritance of dysmorphic features resembling a fetal face, mesomelic limb shortening, hypoplastic external genitalia in males, and renal and vertebral anomalies that has material basis in heterozygous mutation in the WNT5A gene on chromosome 3p.
Identifier: DOID:0060766
Synonyms: DRS1; WNT5A-related condition
Parent terms: is a autosomal dominant disease; is a Robinow syndrome
